# chromosomal part

Organism: Homo sapiens
Source: Harmonizome dataset GO Cellular Component Annotations 2015
Set type: cellular component

Any constituent part of a chromosome, a structure composed of a very long molecule of DNA and associated proteins (e.g. histones) that carries hereditary information. (Gene Ontology, GO_0044427)

Genes (642):
RFC1, ACTB, PRIM2, SMARCB1, SMARCD3, MSH4, ZFP57, ORC2, WDR82, MACROH2A2, NUP85, KANSL1, SMC3, MBD1, SKA2, CEBPB, HJURP, H1-2, H2BC15, SIRT1, HSPA2, SMC2, SPC24, SUN2, SUGT1,
CENPW, NCAPH, JUNB, BRD4, TERF1, SYCE1, KLHDC3, LOC102724334, SYCP1, HUS1B, TTC21B, PARK7, ANP32E, DYNLL1, POLE2, CENPI, H2BW2, HUS1, ATRX, CTR9, MEN1, TEP1, CLIP1, SIRT2, UBR2,
CENPM, ING3, FOXH1, RRP1B, PUS1, POLR3D, SETMAR, STN1, HAND2, TERF2IP, CENPQ, CENPV, MMS22L, DCTN1, KDM2A, DCTN2, POLR3GL, DCTN3, ESCO1, VCP, REC8, SPO11, PHOX2B, MBD2, STAT6,
DFFB, SMARCC2, RAD9B, NCAPD3, HIC1, MBD4, MAD1L1, RXRA, SYCE2, PINX1, PAFAH1B1, ICE1, AURKA, RUVBL1, PURA, CNOT12, DAXX, RB1, NEK2, RPA2, PINK1, ZSCAN4, AHCTF1, IRF1, TOX4,
PLK1, PLCB1, MYCN, CENPH, CBX8, H1-5, CHAF1B, SIRT6, PPP1R12A, DCTN5, EED, MKI67, PRDX1, SGO1, ESCO2, SFPQ, ITGB3BP, NSMCE4A, MBD5, NSMCE2, DYNC1I1, ORC3, CENPU, CDK4, PHF6,
UPF1, CHD5, BAZ2A, H2BC13, NIPBL, PHF12, PCNA, ORC5, SUZ12, TARDBP, CENPO, CENPF, L3MBTL1, RCC1, NASP, TP53, ZC3H8, NBN, SNW1, CBX1, H2AC6, EP400, MBD3, H1-10, RUNX3,
TERT, SEPTIN2, POLA2, HMGA2, NEDD4, EID3, H1-0, KNSTRN, SMG6, PARP3, TP73, RAD9A, THRB, SMARCA5, ACD, WDHD1, INO80B, KIF2B, TOP1MT, HMGA1, UBA1, KAT8, SINHCAF, KAT6B, TELO2,
CSNK1A1, RAD1, SIN3B, H1-1, CCND2, SPOUT1, MIS12, SALL1, CDCA8, SFR1, H2AC20, ORC4, DNMT3A, PHC1, RNF8, RPA4, TP53BP1, XPA, MAD2L1, NSL1, TINF2, RCOR2, HLCS, CREB1, STRA13,
PADI2, CHRAC1, AR, DDX11, SS18L1, FKBP6, UHRF2, ZRANB3, TCF7L2, SETDB1, NR1H3, PPP1CC, GATA3, CENPT, USP3, RAD50, SOX18, TFPT, TAL1, INCENP, RFWD3, UBE2I, SKIC8, RAD21, H2BC21,
ZNF385A, BRMS1L, SMAD2, CBX2, POLR3G, PIF1, ACTL6A, MCM2, FLNA, ANKRD17, EZH2, CLASP1, H1-8, CCNB1, LIG3, SCMH1, H2AC1, BOD1L2, PPP2CA, UCHL5, H3-5, BUB3, HDAC1, RFC3, TEN1,
UBE2A, SLX4, H2AB1, PBRM1, TCP1, ENC1, DNMT3B, ARID1A, RPA3, MTBP, ALKBH1, XRCC2, RFC5, PARPBP, FOXD3, TRRAP, EXOSC5, KDM1A, SNAI2, PPP2R5C, KDM4C, PPP2R5A, RNF212, SMAD3, MEI4,
RAD18, SMC6, RARG, CHD4, RNF2, H2AZ1, NUF2, SATB1, RING1, PHF2, SUDS3, CENPN, NUP37, SEC13, DMC1, BUB1B, ARRB1, PRPF19, DNMT1, H2AJ, DCLRE1B, MPHOSPH8, ID2, H2AC14, RNF169,
POLE, EXOSC3, H2BC12, MYBL2, CENPE, SLF2, ZNF207, PSEN1, HMGN2, ERCC1, BAHD1, POT1, SWI5, CFDP1, CENPB, CECR2, NDE1, KAT5, KNL1, IPO4, SCRT2, UHRF1, RRP8, POLE3, TIPIN,
PPP2CB, MEF2A, XRCC3, HMGN3, CTCF, NR1D1, ASF1A, H2BC11, PRM1, PELP1, HAT1, TCF12, TEX12, MED1, HP1BP3, SMARCD2, STAG1, TNRC18, ASXL1, NCAPG, KAT2B, XRCC5, NDEL1, SUV39H2, CHAF1A,
SYCE3, ACTR8, CHEK1, SMARCAL1, WBP2, PAX6, KLF1, HMGN5, SUV39H1, POLE4, EXOSC4, POLA1, H2AC7, KNTC1, KMT5C, NUP98, RPA1, TRNP1, RAD21L1, POGZ, NSMF, H2BC18, TP63, MCM7, KMT5B,
CENPC, ATF2, NOAZFP, PCGF2, TONSL, H2BC14, CDCA5, DYNLT3, NCOA1, CTNNB1, H2BC17, ORC6, LDB1, TOP1, NUP107, RANGAP1, FAM111A, SKA3, DSCC1, IKZF1, H3-4, H2BC3, PSEN2, SMC1A, CCNB1IP1,
CDKN2A, PHOX2A, ERCC6L, ZWILCH, SPDL1, MIXL1, NDC80, HEY2, NUDCD2, ASF1B, SIN3A, JUND, MRE11, SGO2, CENPL, KIF22, BOD1, MYOD1, PDS5A, H1-4, TNKS, BCL6, CBX3, MBD6, KLF4,
PURB, RBMX, HDAC2, ERCC5, APC, SEPTIN6, SKA1, HNRNPC, BAZ1B, NPM2, CDK2, MORF4L1, SYCP2, MTA2, MCRS1, MLH3, XRCC6, TPR, CDC45, ZMIZ2, CREBBP, CHAMP1, RAD51B, TRIM28, INO80,
JUN, KIF2C, SMAD4, H2BC26, CBX6, SPAG5, DPF2, H4C7, ANKRD2, CENPP, DLX5, TIMELESS, EHMT2, BUB1, RIF1, MIS18BP1, MACROH2A1, H1-7, NFE2L2, BLM, ESR1, TRIM24, NR1H4, DCTN6, H2BW1,
ZNHIT1, IRF4, BRD8, ACTR5, ORC1, SMC4, SETD3, ZWINT, NUFIP1, ZW10, H1-6, CLASP2, TEX11, LRWD1, TERF2, SRF, NGDN, HMGN1, RUVBL2, SMARCA2, H1-3, HELB, NFATC1, HNRNPK, EIF3E,
MAF, WAPL, NSMCE1, MAGED1, H2AC25, PPP2R1A, ICE2, H2BC5, HMGN4, FOXC1, TOP2B, UBE2U, EXOSC10, RARA, RAD51, SYCE1L, RNF168, FER, NCOR1, POLD3, SUMO3, TERB1, CENPK, RBBP4, H2BC9,
PTGES3, PRIM1, RAD51D, NUP43, SMC5, KASH5, PLRG1, TCF3, CALCOCO1, RFC2, HELLS, TBP, RUNX2, AFF4, STAG3, STAT1, PSIP1, TMPO, H2AZ2, CTC1, GATA4, H2BC1, H2AC21, STAG2, SMARCA4,
OIP5, P3H4, CITED2, APLF, SMARCC1, MAEL, PRM2, CBX7, CCAR2, EME1, ASXL2, TEX14, MSH6, RAD17, MCM3, NFRKB, DMAP1, RAD51C, SMC1B, DYNC1LI1, SKIC3, TNP2, TNP1, CDC5L, SEH1L,
CENPA, GABPA, RNF20, TNKS2, BRMS1, RCC2, HTRA2, HIRA, RNF40, MLH1, INO80E, H2AX, SPI1, REPIN1, DBF4B, CHEK2, CSNK2A1, ELL, SPC25, AURKB, SETX, UBE2B, PHF1, MAU2, YY1,
BCAS2, SMARCE1, PDS5B, POLD1, H2AC12, NACC2, SIRT7, PHC2, INO80C, SALL4, MSH5, MECP2, DHX36, DFFA, APTX, CBX5, TBXT, BIRC5, NCAPD2, RAN, POU4F1, RFC4, GATAD2B, DSN1, XPO1,
AURKC, BCAS3, NSMCE3, MIS18A, SHPRH, ATM, KAT6A, ERCC4, RFX3, CAPN2, ING2, PPP1R10, NUP133, SEPTIN7, SMARCAD1, NUP160, MUC1

Link: http://amigo.geneontology.org/amigo/term/GO:0044427
